ADH1B (Homo sapiens): relations recorded in curated interaction databases

ADH1B interacts with ADH1A (BioGRID) [PMID 33961781]; ADH1C (IntAct/BioGRID) [PMID 26186194, 28514442, 33961781]; HDLBP (BioGRID) [PMID 36244648]; HNF1A (BIND) [PMID 14988562]; HNF4A (BIND) [PMID 14988562]; IRAK3 (BioGRID) [PMID 21988832]; ONECUT1 (BIND) [PMID 14988562]; PCNA (IntAct) [PMID 26030842]; PDE4DIP (IntAct/BioGRID) [PMID 21988832]; PML (IntAct/BioGRID) [PMID 21988832]; PPP1CA (IntAct) [PMID 25593058]; RACK1 (IntAct/BioGRID) [PMID 21988832]; RAF1 (BioGRID) [PMID 36244648]; SERPINA3 (IntAct/BioGRID) [PMID 21988832]; VCP (BioGRID) [PMID 35562734]; YWHAE (BioGRID) [PMID 20462248].